Organism: Homo sapiens
Source: Harmonizome dataset HMDB Metabolites of Enzymes
Set type: metabolite
Association: protein-metabolite associations by manual literature curation
Measurement: association by literature curation

Genes (77):
ATP10B PLA2G5 PLA2G12B LPCAT2 ATP8B1 SCGB1A1 PCTP PLA2G10 PLSCR3 ATP10A ATP8B3 PTDSS1 APOA5 PLA2G4D PLA2G4A SGMS1 PLA2G2E PLD3 PLA2G2D PCYT1A PLA2G2A ATP11C PLA2G1B PLA2G4E PLSCR1
PLA2G15 LRAT LYPLA1 PCYT1B PLA2G3 PEBP4 ATP11A PLSCR2 ATP10D PITPNM1 PLD2 PLA2G4F PLA2G6 PEBP1 PLD6 ATP8B2 ABCB4 PLA2G4B PLA2G2C ARFGAP1 PLA2G4C SGMS2 PLD1 ATP9A LPCAT3
CHPT1 ATP11B PNPLA6 PEMT LYPLA2 PITPNB PLD4 CLC CHKA BDH1 LPCAT1 PITPNM3 PITPNM2 PLSCR5 PLCD3 PLB1 MOGAT2 ATP8A1 PLSCR4 PITPNA CEPT1 PLTP LCAT PLA2G2F PLA2G12A
ATP8B4 ATP8A2

Set: PC(18:2(9Z,12Z)/20:1(11Z))
Link: http://www.hmdb.ca/metabolites/HMDB08144
